# mitochondrial hypertrophic cardiomyopathy with lactic acidosis due to MTO1 deficiency

Organism: Homo sapiens
Source: GenCC gene-disease validity submissions

Genes (1):
- MTO1 (mitochondrial tRNA translation optimization 1): moderate (autosomal recessive, Ambry Genetics); strong (autosomal recessive, Labcorp Genetics (formerly Invitae)) PMID:22608499 PMID:23929671; supportive (unknown, Orphanet); definitive (autosomal recessive, G2P) PMID:22608499; 1 more

Identifier: MONDO:0013865
